Cell type: Decidual cell, Uterus
Species: Mus musculus
Database: CellMarker 2.0
Papers: Abnormal uterine stromal and glandular function associated with maternal reproductive defects in Hoxa-11 null mice. Biology of reproduction 1997 (PMID 9160706)
Tissue: Uterus
Condition: normal

Marker genes (1):
- SSEA-3: experiment (PMID 9160706)
